# leucyl-tRNA aminoacylation

Organism: Danio rerio
Source: ZFIN single-gene phenotypes, by affected structure or process
Aspect: biological process

The process of coupling leucine to leucyl-tRNA, catalyzed by leucyl-tRNA synthetase. The leucyl-tRNA synthetase is a class-I synthetase. The activated amino acid is transferred to the 2'-OH group of a leucine-accetping tRNA. The 2'-O-aminoacyl-tRNA will ultimately migrate to the 3' position via transesterification.

Genes whose perturbation gives this phenotype (1):
- gtpbp3 (GTP binding protein 3, mitochondrial): (increased occurrence) gtpbp3<zf2239/zf2239> (AB) ZDB-PUB-190328-4

Identifier: GO:0006429
Parent terms: is a tRNA aminoacylation for protein translation
